Organism: Macaca mulatta
Source: Gene Ontology annotations
Aspect: molecular function
Evidence codes: IBA biological aspect of ancestor; IEA electronic annotation

Genes annotated directly (4):
- GAL3ST1 (galactose-3-O-sulfotransferase 1): enables, IBA; IEA
- GAL3ST2 (galactose-3-O-sulfotransferase 2): enables, IEA
- GAL3ST3 (galactose-3-O-sulfotransferase 3): enables, IEA
- GAL3ST4 (galactose-3-O-sulfotransferase 4): enables, IEA

GO term: galactosylceramide sulfotransferase activity
Catalysis of the reaction: 3'-phosphoadenosine 5'-phosphosulfate + a galactosylceramide = adenosine 3',5'-bisphosphate + a galactosylceramidesulfate.
Identifier: GO:0001733
Synonyms: cerebroside sulfotransferase activity; galactosylceramide sulphotransferase activity
Parent terms: is a galactose 3-O-sulfotransferase activity
